microRNA set: AF-2 domain binding (GO:0050682)
Species: Homo sapiens
Database: miEAA, GO Annotations indirect mature

microRNAs (47):
hsa-miR-1236-3p, hsa-miR-186-5p, hsa-miR-193b-3p, hsa-miR-205-5p, hsa-miR-2115-5p, hsa-miR-214-3p, hsa-miR-23b-3p, hsa-miR-30a-5p, hsa-miR-30b-5p, hsa-miR-30c-5p, hsa-miR-30d-5p, hsa-miR-30e-5p, hsa-miR-320a-3p, hsa-miR-329-3p, hsa-miR-361-3p, hsa-miR-362-3p, hsa-miR-3692-3p, hsa-miR-378a-3p, hsa-miR-378b, hsa-miR-378c, hsa-miR-378d, hsa-miR-378e, hsa-miR-378f, hsa-miR-378h, hsa-miR-378i,
hsa-miR-3925-3p, hsa-miR-3941, hsa-miR-422a, hsa-miR-423-5p, hsa-miR-4269, hsa-miR-4492, hsa-miR-4498, hsa-miR-484, hsa-miR-499b-5p, hsa-miR-5001-5p, hsa-miR-5580-5p, hsa-miR-5582-5p, hsa-miR-603, hsa-miR-6515-3p, hsa-miR-6715b-5p, hsa-miR-6768-5p, hsa-miR-6793-3p, hsa-miR-6815-3p, hsa-miR-762, hsa-miR-766-3p, hsa-miR-8485, hsa-miR-935
